# REACTOME_RNA_POLYMERASE_II_TRANSCRIPTION_TERMINATION

Organism: Mus musculus
Source: MSigDB 2026.2.Mm, Reactome pathways

RNA Polymerase II Transcription Termination

Members (29):
Fip1l1, Cpsf1, Snrpg, Papola, Lsm11, Cstf2, Snrpb, Slbp, Cpsf6, Cpsf2, Nudt21, Clp1, Cstf3, Cpsf4, Lsm10, Ncbp2, Cstf2t, Cpsf7, Pcf11, Cpsf3, Sympk, Ncbp1, Snrpf, Wdr33, Cstf1,
Pabpn1, Snrpd3, Zfp473, Snrpe

Exact source: R-MMU-73856
